Curated Gene Ontology annotations of one organism
Evidence codes: ISS sequence or structural similarity

metallocarboxypeptidase activity (molecular function, GO:0004181)
- ECM14 (Inactive metallocarboxypeptidase ECM14): NOT enables, ISS

signal peptidase activity (molecular function, GO:0009003)
- SEC11 (Signal peptidase complex catalytic subunit SEC11): enables, ISS

sphingomyelin phosphodiesterase D activity (molecular function, GO:0050290)
- PABG_02293 (Sphingomyelinase D): enables, ISS

endoplasmic reticulum membrane (cellular component, GO:0005789)
- SEC11: located in, ISS

extracellular region (cellular component, GO:0005576)
- ECM14: located in, ISS

vacuolar membrane (cellular component, GO:0005774)
- PABG_02109 (Vacuolar membrane protease): located in, ISS

vacuole (cellular component, GO:0005773)
- ECM14: located in, ISS

Organism: Paracoccidioides brasiliensis
